Gene set: Primary Malignant Liver Neoplasm
Species: Homo sapiens
Database: Harmonizome dataset DisGeNET Gene-Disease Associations
Link: https://www.disgenet.org/browser/0/1/0/C0024620
Set type: disease
Association: gene-disease associations curated from genetic association studies
Measurement: genetic association by data aggregation from genome-wide association and other genetic association studies

Genes (55):
ABCB1 ACOT12 AFP BCL10 BRD2 CASP3 CBLL2 CCNA2 CD151 CDKN2A CRP CYP2C19 CYP2D6 CYP3A5 EPHB2 GDF15 GLUL HGF HHIP HIF1A HMBS HMGB1 HSPG2 IGF2 LAG3
LAPTM4B MAPK1 MET MTHFR MTR MUL1 NDC80 NRP1 NUAK1 PDCD1 PECAM1 PRKN PTEN REG3A RPL29 SELP SERPINB3 SERPINB4 SMC4 SST ST13 TAFAZZIN TBC1D9 TGFB1 TLN1
TLN2 TP53 TYMS VEGFA WWTR1
